Organism: Mus musculus (genes given as human orthologs)
Source: Harmonizome dataset Allen Brain Atlas Adult Mouse Brain Tissue Gene Expression Profiles
Set type: tissue
Association: gene-tissue associations by differential expression of gene across tissues
Measurement: gene expression by in situ hybridization

High expression (1583):
CPSF7 RCE1 LOC730159 WDR45 CMSS1 GPR45 DNASE1 PAQR8 PARPBP MTMR7 DSC2 TRAF3 ESD ZNRD2 RPS27A SIX5 GARIN5B STX19 PSME2 SNX30 BTNL9 MCM6 RBM19 C1QL4 PLEKHM1
PEAR1 IRAK1BP1 MPP4 IGF2R PSMA8 SPTSSA PCNX3 TMEM150C TMEM54 POT1 MUC20 VWA5B1 RNF7 TPMT SLC50A1 KATNA1 POF1B C2CD4C MYO6 OTOP1 ZNF280C TCEAL7 RCBTB2 MRGPRE RNF14
JUN LYG2 EHMT1 USP40 TAFAZZIN IKBIP GIGYF2 PRELID3A ZNF341 SLAMF1 CORIN GRAMD2B DDB2 SLC6A19 BIN3 TMEM184B RAB29 ACSL1 ATP5MJ PASK UPK1B AWAT1 CAMSAP3 OR2T6 CNDP1
CSNK2B SLC26A3 PRRG4 OR1D2 SACK1C TUT4 HLX SLC25A11 CIB2 FHIP2A LSM14B RWDD4 TRMT13 SEMA4F MGST2 OR10J5 OR2C1 GSDMD TP53INP1 MKI67 FAM163A SURF1 SCTR SNCG PTPRN
DAPK3 TMEM170A NR0B2 GPR139 OR10C1 ACAD8 ST6GALNAC4 ZNF189 SMIM12 DYTN IFNG CLPX TMEM242 SLU7 EGF ZNF208 ARL13A BNIPL SNRPN CRBN ACACA GPRIN2 TMC1 CD3E LPCAT2
HPX BPIFB4 DOK1 VAC14 TRMT10B ARHGAP42 HACD1 MSH2 AOC3 TMEM229A RPL28 MOK TNFRSF14 PCDHGA2 KIF13A MEIS3 SLC6A18 ZBTB21 TRIP11 TOMM20 PRODH2 ALX1 KCNJ16 ZDHHC21 SLC38A5
RRAGC ADAM11 RBM4B TRAPPC4 TUBB3 C10orf62 KCNRG PALB2 CCS EIF2S3 DYNC1LI2 RFC3 FHIT ADAMTS6 LRP2BP TAS2R4 CCR4 ATP7A ZDHHC4 ACTR3 SNAP29 ZFX CPSF2 KLC4 MKNK2
HIKESHI PGRMC2 MMEL1 AIF1 FUT4 CCDC110 MCM3 LYRM4 MAGED1 UMODL1 ZC3H11D TUBA3E NEFL IRAK3 ARHGAP28 CBX8 ASPHD2 TSHB HMBOX1 SCAP SAMD15 GBX2 PHB1 MBD2 NUPR2
TSTD2 VAPB FSIP2 HOXD10 NAA60 MAPK9 PSMB2 NME4 GAMT SNX27 FRS3 XRN2 TMEM17 CXCL3 FDPS NRBP1 OCM TDRD7 MLXIPL SCARB2 BCL2L1 UCP3 APBB3 RNF222 THUMPD2
TCFL5 CFAP68 BEAN1 ZNF438 PDGFRL QNG1 PCDHB1 DBP GSX2 ELAC2 EEF1E1 XPNPEP2 TUBA1B SH3RF3 FAM149A DSC1 HAUS2 TLN1 ATP1B4 PSMA5 GSR SLC25A31 SH3PXD2A FMC1 MOS
PFKFB1 RPS28 LOC101929469 PCGF3 TEX2 EIF4EBP3 SFRP4 PNPLA6 HGS KRTAP15-1 DAAM1 IGF1 SGO2 EPHB4 TOPBP1 MAP4K5 ABAT PRPSAP1 KLHL26 TJP3 TMEM50A NAPRT TYW5 LEPROT YJU2B
ELF4 SNX19 GPR155 KCNMB2 TMPRSS7 ABHD10 SETD7 VN1R4 SLC2A4 NCS1 RBBP4 GALNT1 ADSS1 SAP18 SH3BGRL TRPV1 ADAMTS10 RBP4 WDR18 MRGPRG SRSF3 STK3 EIF3J PYCR2 IL20RA
SLC38A10 AP1G1 RIC3 TMEM33 ELAPOR2 LY6G5C MUM1 NDST2 HEMK2 SLC2A5 FOXA3 FAM221A DMAC2L PHB2 APLP1 FAM170A FNDC11 PSMC2 IMMP2L ARID4B SLC40A1 HSPA12B CUEDC2 VEPH1 THAP2
SQLE MITF DNAJC17 CUL5 FRMD4B COX16 XCL1 ESPL1 PCYOX1 OR1M1 PRDM14 ITGA10 DNPEP FLOT2 FAN1 MRPL54 SCNN1B OTOL1 MANBAL ECHS1 NDUFA2 ANO2 ALLC ALG2 OLIG1
APOC2 ZNF503 PKD2L2 ARL5A NPC1L1 FASTK UBE2N IKZF4 USP54 SEMA3B ELOVL6 PARVB OGFOD3 DBT SYT13 PSME1 CDC50B GPHB5 EZH1 DRC10 CHMP2A LRP11 PARP12 AIFM2 SLC9A6
PRSS35 ZNF32 RHOT1 POU4F1 MAP3K13 IFI16 ZNF790 CLASP1 SLC22A23 MEPE CCT5 ATP5PB SPN PLIN4 CNGA2 FXYD4 CYP1A1 PAQR5 YPEL5 ZC3HAV1L HDAC10 MAST4 IFT54 PKD2L1 NCOA4
ABHD11 UPF3B FGL2 TANC1 ELOC IP6K2 PHLPP2 LILRB3 ATP2B3 RPL23 PPP1R27 CD300LG SLCO6A1 SNX14 IL5RA GPR75 SIMC1 KRT35 SAXO1 FTSJ3 CUL4A TMCO4 TBCD STMN4 METTL26
OSR2 HNMT C9orf85 TFPI ADAM15 PHYKPL EML6 KLF7 DAP3 DNAJC6 FBXO36 DBNL UBL5 FAU OASL GALNTL5 HAO2 CTRL CYP2S1 PLAAT1 ENO1 EQTN TFB1M GTPBP4 PREB
SULT4A1 GRIK4 SLC24A4 KLHL25 C16orf95 AICDA BACC1 DRAM2 BACE1 SCN7A EGFL6 SINHCAF NIPAL1 LOC100505478 KLF2 PALM2AKAP2 FBXO41 CCT4 PIP4P1 PKNOX1 SETBP1 FH FBXL7 SHQ1 TESK1
DRG2 CCDC34 GTPBP8 BPNT1 CD19 COPS5 CELSR1 RPS8 CD274 DLK1 TSSK3 ADI1 MED19 SLFN5 CES4A PLAAT5 PIGV RETN GREB1L FJX1 SLC39A9 CCDC66 CCNB2 CDC16 LRRC8A
CTNNA3 RDH16 BNIP3L TAS2R38 LRWD1 OLIG3 SUCLA2 RPL27A HILPDA SUOX THTPA WASHC5 FCHO2 KLHL15 ZNF235 LGR5 IDH3G IL33 IL12RB1 GLRA2 RABL3 PIK3AP1 UTP15 HDGFL2 PRPF3
MYEF2 DUS4L UBE2W UBR4 DMTF1 PPP1R13B ABLIM2 THADA FBXO17 DCAF10 SAMD4A HDAC3 MYH7 SLC35B4 GNGT1 MLST8 PI4K2B ARPC1B ZNF639 EPPK1 COL9A1 TMC6 CRK MINDY1 SMIM14
AARSD1 SLC16A6 VCPKMT LYZL6 TULP3 CD164 EIF3K RBBP5 MYPN PRP4K MED18 NOC3L NACA EMILIN3 DEPDC7 NDE1 RTRAF RAP1GAP PNPLA5 BPNT2 GRIN3B ZBTB6 SMARCA5 SLC51A CEACAM20
GKAP1 CISD1 SC5D NMU SPMAP2L OMG DNMT3A FBXO44 IL13RA1 ADAMTS16 S100G MRFAP1 ADAMTS14 MRPS7 RAD17 TNNI3K FKBP3 LEP METTL21C ARHGAP21 CTF1 ELMO3 SYCE2 ATP6AP2 RTL8C
CDA NSD2 LRRC34 TGFBR3 GNG10 RPL7A RAB20 PPM1D GADD45A KGD4 RNF224 DDX11 GAB3 AGR2 SRP72 ANO9 ATP5MF MAB21L2 BAIAP2L1 TMEM43 C16orf78 GPC4 PLA2G4A OR4B1 TXNRD2
KPTN CCT3 CRH MEA1 EPRS1 SLC38A9 PSKH1 ZNF750 SMURF2 PRDM4 CLYBL COA8 NUP133 RPS6KL1 SLCO3A1 TBX21 SMURF1 LRMDA NANOG ADAM29 MAGEE1 CPTP CASP8AP2 ZFYVE9 PUS3
RNF115 GORASP2 PFN1 PAK1IP1 GATAD1 TTPA EIF2S2 TAFA5 ALDH5A1 ANKRD13D TRIM24 LRRC8D OMD FIGNL1 OR51E1 S100A10 PLEKHG4 ACTA2 FIG4 RBM38 HEATR6 TARS2 FDFT1 LCTL HTT
GTSF1 SLC15A3 SERINC3 WDR73 ELL3 ACTR5 GABARAP TMEM37 FNDC3A EFR3B LCN9 VEGFB FGF19 PTOV1 AMPD3 MAPRE1 ACSL3 SNRNP25 HEYL AKAP11 KMT2C MFSD12 ZNF667 HSF2 SPINT4
C12orf43 SLC10A5 GGA2 SH3BGRL3 GPT KANSL2 SUCLG1 KRT28 BUB1 RUFY4 ASPDH KCNH8 MARS1 NACC1 CPXM1 TMEM185B PLAUR STARD10 MTREX SYN1 DND1 RAB26 SOX15 ANAPC2 SMPDL3A
COPB2 DNAJC5B PGM1 EIF3F ZNF142 FAM167B NDUFV1 LEFTY1 MEGF8 MND1 P2RX4 PRDM10 CIB3 CD48 HDAC5 SNF8 BPHL TEX30 CCNE2 AQP5 FADS3 JKAMP WBP2NL BEND3 IRF1
UBXN1 ZNF276 VSTM4 ACOT8 HTR2A LUM RFX6 ENPP5 TBC1D12 KRT17 BCORL1 EID1 SLC9A5 DECR1 GABPA PSMB7 GNG3 MRPL58 ZDHHC12 KRT26 CARMIL2 BIVM NELFE RPL13A APBA3
PARP10 NPHP4 QPRT DNAAF2 ZNF628 PGCKA1 BRD8 CMTM4 RTKN PITHD1 RND1 TPCN1 MBD4 SAMD12 VARS1 ATP2C2 APOB LLGL2 PIK3CA TRAT1 CRYBB1 ADTRP C15orf40 DNAH11 FLII
ZDHHC22 TXNDC8 MYRFL LMO2 MCPH1 AHCY BAZ2A GJB5 RASSF2 MBD5 PRDM2 FGD4 SLC38A1 SLC7A6OS DYNLRB1 GSTO1 HCAR1 GAB1 LDLR POU4F3 GEMIN5 NDUFAF2 RANBP1 C14orf180 CCDC54
AARD C1GALT1C1 USP48 AEN TPT1 MGARP TAAR6 SASS6 PGK1 CTNND2 STBD1 HOXA4 GTF3C6 ABCB8 F7 TAF1D LRP2 PELI3 SCEL CCDC25 CD80 POGLUT2 MEGF11 ABCC5 RYK
TMUB2 SLC4A9 VRTN SNX4 PPCS PROX2 WDR72 CWC22 COL19A1 NXPH1 PHLDA1 FECH HMGB4 HOXD8 RBM18 MCM8 KXD1 DYDC2 IL4I1 ETNK2 HDAC11 TCHHL1 MSMO1 BAG2 SYAP1
RP9 SH2D3C LRRC72 DMRT2 KCP FAM124B GPR82 PTCRA SGSM3 CENPQ SGPP1 STAB1 LOC100129520 ENDOD1 CD46 BCKDK SERPINA10 ATPAF2 AIPL1 KCNG2 USO1 GTSE1 TIMM10 ISOC1 NTF4
OR10P1 DSTN TMEM60 PRAF2 LRRC63 CASKIN2 RPL30 LYSMD3 MED9 AFF1 UGT1A6 PDIA6 SNURF IKBKB MORN3 UCK1 COLEC11 RER1 PSMC3 SLFNL1 PSMA7 LMX1B SH2D1A FGFBP3 CLPS
HINFP EVA1B ANKS6 PRR9 RNF168 RCN1 ADRA2C GPR153 DPT PENK RHOA TEX28 FGGY RNF6 DPH7 TMC4 CNTLN ADPRH UBE3C IDO1 RFC1 ADAM17 NEK7 SLC35F2 GABRG1
SCAMP1 ERF HIVEP1 DUSP2 CATSPERD IGBP1 NOP56 BDNF JUNB ZNF48 ZNF513 APCS ETNK1 NR1H2 F9 ARHGAP12 HDDC3 FSD1 CDC73 NUCB1 IQSEC1 GARNL3 KIF1A VANGL2 JMJD4
CTSV MMP3 THAP1 PDE8A RAB39A PLCL1 MED4 KRT4 AKR1C3 CCM2 ENGASE REX1BD DUOXA1 HS6ST2 BRCA2 DENND10 SLC35G2 LCA5L FCGR2B SPRYD3 PIGF MCCC1 COBLL1 DCAF8 CAMKK1
C10orf88 PSMD13 TMEM204 GBP5 PARN CCSER2 SOCS6 TRAPPC3L RENBP DHX57 FAM170B PSMA6 ISCU RAB3GAP2 ZNRF1 AMOTL1 LPIN1 EDEM1 PDGFB DPYSL4 RGS1 BRICD5 SNN MYL12B PPOX
TTC34 UBE2D1 ZSWIM7 AURKAIP1 HOOK1 CHPT1 SLC16A12 CYTH2 PTDSS1 TXNRD3 LTA4H SACK1D BRCC3 IMPG2 EXOSC1 WDR54 EXOG ELAVL2 ACP6 PRDM5 PWP1 FA2H BCAT2 PSMD1 POLDIP2
TPH2 DCUN1D4 DNM1L SGCD COXFA4L2 G3BP2 SERPINA7 ALDH1L2 MTNAP1 NXPH2 TMPRSS11F AFF3 CHST6 DNAAF9 FAM209B GNAZ KCTD5 RAP2C PKD1L2 POPDC2 ACSL4 CSHL1 CXCR2 CCDC97 LETMD1
CACNB3 KANK3 CLSTN3 H1-2 ADAM19 MSH3 MC4R WWP1 TMEM114 GLT1D1 GPI TPST2 MTRF1L MAF1 SLC18A1 ZNF3 RPL14 TMEM171 PLEKHB2 TAF9B LMNA RAB22A LOC102288414 ROMO1 IMP3
ZPLD1 STUB1 NANS PSENEN SUPT6H SEPTIN4 KEAP1 ZFYVE19 EDIL3 NKAIN3 CDKN2AIP RPL24 CLCN6 NECAB2 DENND4B ANKRD11 IL1R2 APLF ACAT2 GCNT3 METTL4 ARHGEF1 RASSF5 SURF2 OR10Q1
CRACR2B SLC6A6 MIGA1 PSMB1 TTC28 FAM228B SERPINB1 PKD1L1 C6orf120 PRKCSH LAMTOR1 MBP ATP6V1E1 SAP130 RFX3 COX6B1 HCN3 UBE2E2 ANKRD13C C8B CLIC5 ARRDC1 CREB3L1 C4orf51 SGCZ
IFNGR1 PPP2R5E KAT2B OAS2 NLRC4 KCNA6 ZNF786 DENND2C GFER CKAP2L BIRC3 LNPEP NPTX1 IL10RA SMAD1 PHGDH PTPN18 NPBWR1 SLC39A13 ABHD4 GALNT15 IL1B SLC30A9 PIN4 DNMT3B
NDUFS8 RIPPLY2 CDCA5 DNAJC25 BLTP2 TBC1D9B PATL2 SNX32 CEL LONP2 DAD1 ARL9 UGCG CCDC38 ANLN NLRX1 FRRS1 CEP95 RGS7 TRIM14 GOLM2 MAP9 CHURC1 SLC16A14 HEATR5A
CELF4 CEP128 DNAJB4 FRG1 YLPM1 PDCD6 KISS1 TSHR RPUSD4 SERPINA5 RTL4 BMPR1B SNX5 ATP8A1 ARHGAP36 PTPMT1 GPSM3 PEX11A SYTL5 MGME1 GHRHR GFAP COQ5 DERL3 SPOCK2
GPR142 ACLY ZNF354C NHERF2 RAB11FIP5 NPM3 KDM2A LDHD TAS2R7 CDC42EP5 TLX3 FCER1G CCL17 RND2 CETN3 LYPD4 TMEM255B TTBK1 RSPH3 BBS10 PPP2R3C TOR2A NINL MORF4L1 ZNF687
NDUFA7 PRDX2 VPS29 SPEN ALKBH2 OR52L1 ELAVL1 HMX3 BANF2 SOX5 ABHD8 MMP28 SFRP2 ATP10B LETM2 MEN1 C6orf136 CAPN3 DLX2 RNF170 ANKLE1 PRPF40B BTBD3 MRPS34 GCNT2
UBE2A SMAP2 UGT2B28 COXFA4 KCNA3 IL17RC PLCXD2 ERCC8 SUMO3 IPO13 FSHR ADCY3 GFRAL PABPC1 NUAK1 KRCC1 FBXO2 CREBL2 FAM227A TSR3 SEC16A L3HYPDH DRC2 NR2C2 PSMB4
FASTKD2 ZC2HC1C IFT172 MAPK12 HCN4 ADCYAP1R1 ZFP3 ODF4 DMC1 RHOG PBRM1 ADSS2 SMOC2 BDP1 PLCZ1 GOLGB1 EIF3L TNS1 COA4 BSND TLX2 DBX2 EMD NFKBIE UGT2A3
DSE SLC25A43 OR1J1 RPP21 THBD RAB13 SPRY3 SDF4 SPATA3 GBA1 CLUH IDH3B IQCF1 CD5L S100A5 MAPK13 ADH5 ADHFE1 H3C8 SPOPL B3GNT5 STAT4 LIMA1 TRIP6 HSPD1
MSH6 AVPR1A PDK4 PHF7 G6PC1 ACTR1A AGO2 PSMC6 PLA2R1 CCL2 BSN SLC16A4 PCDHAC1 PKN2 GAS2L3 RGS2 SLC25A22 BYSL NUDT22 TXLNB TMCO1 TRIB3 RHBDF1 PRELID2 INTS11
APOBEC4 PEA15 ZNF367 TIGAR MAGT1 TLE6 PTS INSIG1 LPXN EARS2 TSR2 OCLN CNOT3 ZCWPW1 MIA2 TPPP3 PCDHAC2 SCN2B RPS7 GYG1 RBMX2 VAT1L IBA57 APC2 CD248
ZNF827 FMN1 SLC20A1 SUMO1 COMMD2 ANGPTL1 SCN10A IQCK SHOX2 PTPN5 GSPT1 CFAP300 GAS2L1 HCRTR1 COL16A1 IRAK1 CRTAC1 TEX264 ZNF865 MYB P2RY13 TPCN2 LIPM DIS3L GJA5
IRF7 CD84 CDKAL1 RNASE1 P4HB PLD5 TDRD1 NT5C1B TALDO1 BARX2 KCTD19 ZNF24 NDUFB2 TNK1 CCDC61 NDUFB8 FAM178B TADA2B GRIPAP1 ALG1 LRR1 APLP2 TMEM237 DLX5 LAD1
YWHAZ CDYL2 RWDD2B HABP4 LAMB2 CAPRIN1 DPP6 CLDN9 WDR1 COPRS GPER1 RNASE2 DDX1 CMTM3 OAZ2 ANKUB1 ADPGK TMEM128 DNAJB7 F13A1 UBE2O MPZ BACH2 BTK DNAH8
COG4 TVP23A OPRL1 CEP162 F2RL2 RCC2 SLC25A42 WNT7A WDR31 GPR19 MTF1 SLC35F6 NSDHL KRT7 NR2C1 PDZD7 POLR3E ZBTB7A COPS7A WDR25 CEP164 NADK2 ALDH3B1 YOD1 ERH
SACM1L PLCD1 OR2B11 BEST2 CCDC125 BLTP3A WNT8B PEX26 GLTP PLCB3 ZIK1 SIGLEC8 MYDGF CIAO2A TMEM97 GAS1 UTP14C NOL9 TATDN2 BCAR1 GABPB2 TMEM205 ATP11A COL15A1 AKAP12
BAZ2B PSMD7 PIGX F2R NSUN3 HMGXB3 SRP68 FZD8 SLC15A5 ST8SIA4 ZFP82 SFXN4 HAX1 EBP PCYT2 TMEM260 RAD9B SKIC2 PRG2 AHRR ARID5A TRAM2 HOXC4 CLDN4 FXR1
CCDC158 ZPR1 EHF KCNG1 GNPDA1 WFIKKN1 AIRE C1QL2 ARTN CLCN1 RUNDC1 REG1B CELA1 FBXO32 KIF27 OR13J1 SECISBP2L GBP2 FREM2 GDF15 DNLZ SHH PODN TSPAN17 EXOC6
PGAP4 ACMSD NAA25 ATP13A2 EPS15 NAPG NEK6 HOXC12

Low expression (54):
OR13C8 PRR3 CYP27B1 INTS6 ZMAT1 ANKRD45 KIF2B PROM2 EDNRB ST8SIA2 CTNNB1 GET3 DDA1 EDEM2 CIB4 SLC16A2 HP RSL24D1 INTS14 EPHX4 PRDM1 CCR5 LTBP4 SNX13 USP51
CENPE RSF1 MRI1 ANKRD26 IPPK ANAPC1 WNK4 RTBDN CDK7 GPR162 EFCAB6 THPO AGBL5 SEBOX UNC5C P3H3 CLIC3 TM4SF1 TTC13 PLAU RANGAP1 PRKCQ PITPNM2 ATXN3 MED30
DPH2 CDX1 NUDT2 SYT6

Gene set: r7 part of paragigantocellular nucleus
